# Singlet-11 iModulon

Organism: Pseudomonas aeruginosa PAO1
Source: iModulonDB, dataset precise411
Method: independent component analysis of an RNA expression compendium
Expression variance explained: 0.09%

Member genes:
- PA4823: hypothetical protein

Category: Singlet
